Compounds and their targets, DGIdb
Organism: Homo sapiens
Each line gives the genes, then the name.

EGFR (TTD) -> LAPRITUXIMAB EMTANSINE
EGFR (TTD) -> INDIUM-111
EGFR (TTD) -> ANTI-EGFRVIII ANTIBODY DRUG CONJUGATE AMG 595
EGFR (TTD) -> EGFR806-specific CAR T cell
EGFR (TTD) -> HER-2/HER-1 vaccine
EGFR (TTD) -> SN-32793
EGFR (TTD) -> HER1-VSSP vaccine
EGFR (TTD) -> ANTI-EGFR MONOCLONAL ANTIBODY GT-MAB 5.2-GEX
EGFR (TTD) -> ANTI-EGFRVIII IMMUNOTOXIN MR1-1
EGFR (TTD) -> ICOTINIB HYDROCHLORIDE
EGFR (TTD) -> 111In-hEGF
EGFR (TTD) -> ANTI-EGFR MONOCLONAL ANTIBODY EMD 55900
EGFR (TTD) -> DE-766
EGFR (TTD) -> Anti-EGFR CAR T
EGFR (TTD) -> EGFR CART
EGFR (TTD); ABL1 (TTD); SRC (TTD) -> SKI-758
EGFR (TTD); ERBB2 (TTD) -> Pazopanib + Tyverb/Tykerb
EGFR (TTD); ERBB2 (TTD) -> CIPATINIB
EGFR (TTD); ERBB3 (TTD); ERBB2 (TTD) -> ANTI-EGFR/HER2/HER3 MONOCLONAL ANTIBODY MIXTURE SYM013
EGFR (TTD); IGF1R (TTD) -> EGFR/IGFR tandem adnectin
EGFR (TTD); IGF1R (TTD) -> TT-100
EGFR (TTD); VEGFA (TTD) -> Bevacizumab + Erlotinib
EGFR (TdgClinicalTrial) -> MDX-214
EGFR (TdgClinicalTrial) -> ALT-110
EGFR (antibody, inhibitor; CGI, ChEMBL, MyCancerGenome, TALC, TdgClinicalTrial); EGF (TdgClinicalTrial) -> NIMOTUZUMAB
EGFR (antibody, inhibitor; ChEMBL, GuideToPharmacology, MyCancerGenome, TALC, TTD, TdgClinicalTrial) -> NECITUMUMAB
EGFR (antibody, inhibitor; ChEMBL, MyCancerGenome, TALC); FCGR3A (modulator; ChEMBL) -> IMGATUZUMAB
EGFR (antibody, inhibitor; ChEMBL, MyCancerGenome, TTD) -> DEPATUXIZUMAB
EGFR (antibody; GuideToPharmacology); MET (antibody; GuideToPharmacology) -> AMIVANTAMAB
EGFR (antibody; GuideToPharmacology, MyCancerGenome, TTD); ERBB3 (TTD) -> MM-151
EGFR (binder; ChEMBL) -> CETUXIMAB SAROTALOCAN
EGFR (binder; ChEMBL, TTD) -> DEPATUXIZUMAB MAFODOTIN
EGFR (inhibitor; CGI, ChEMBL, GuideToPharmacology) -> OLMUTINIB
EGFR (inhibitor; CIViC, ChEMBL); MET (inhibitor; ChEMBL) -> AMIVANTAMAB-VMJW
EGFR (inhibitor; CIViC, ChEMBL, GuideToPharmacology, PharmGKB, TTD) -> MOBOCERTINIB
EGFR (inhibitor; CIViC, ChEMBL, GuideToPharmacology, TTD) -> NAQUOTINIB
EGFR (inhibitor; CIViC, TALC); ERBB2 (inhibitor; TALC); KDR (inhibitor; TALC) -> MULTIKINASE INHIBITOR AEE788
EGFR (inhibitor; ChEMBL) -> MAB-425
EGFR (inhibitor; ChEMBL) -> AZD-4769
EGFR (inhibitor; ChEMBL) -> ZATUXIMAB
